Disease: Low serum estradiol levels
Species: Homo sapiens
Database: DisGeNET, all sources
UMLS: C0241011
Class: Finding

Score 0.1 to 0.3 (33):
NR0B1 CYB5A CYP17A1 FSHB FSHR NR5A1 GATA4 GNRH1 LEP LEPR LMNA MAP3K1 NF2 PDGFB POR SMARCB1 SOX9 SRY VAMP7 WT1 CTDP1 BMP15 ZMPSTE24 ZFPM2 SPIDR
PSMC3IP DHH SUFU WWOX MRPS22 NUP107 DMRT3 DCAF17
